# phosphoenolpyruvate carboxykinase activity

Organism: Candida parapsilosis CDC317
Source: Gene Ontology annotations
Aspect: molecular function
Evidence codes: IEA electronic annotation

Catalysis of the reaction: phosphate + oxaloacetate = phosphoenolpyruvate + CO2 + other reaction products.

Genes annotated directly (1):
- PCK1 (phosphoenolpyruvate carboxykinase): enables, IEA

Identifier: GO:0004611
Parent terms: is a carboxy-lyase activity
